# GOBP_ESTABLISHMENT_OF_PROTEIN_LOCALIZATION_TO_TELOMERE

Organism: Mus musculus
Source: MSigDB 2026.2.Mm, GO biological process

establishment of protein localization to telomere

Members (13):
- Acd (adrenocortical dysplasia)
- Brca2 (breast cancer 2, early onset)
- Cct6a (chaperonin containing TCP1 subunit 6A)
- Nabp2 (nucleic acid binding protein 2)
- Pot1a (protection of telomeres 1A)
- Pot1b (protection of telomeres 1B)
- Spdya (speedy/RINGO cell cycle regulator family, member A)
- Tcp1 (t-complex protein 1)
- Terf1 (telomeric repeat binding factor 1)
- Tert (telomerase reverse transcriptase)
- Usp7 (ubiquitin specific peptidase 7)
- Wrap53 (WD repeat containing, antisense to Trp53)
- Zfp827 (zinc finger protein 827)

Exact source: GO:0070200
